Organism: Candida tropicalis MYA-3404
Source: Gene Ontology annotations
Aspect: molecular function
Evidence codes: IEA electronic annotation

Genes annotated directly (3):
- CSE4: enables, IEA
- MIF2 (Mif2p): enables, IEA
- SKP1 (SCF ubiquitin ligase subunit): enables, IEA

GO term: centromeric DNA binding
Binding to a centromere, a region of chromosome where the spindle fibers attach during mitosis and meiosis.
Identifier: GO:0019237
Synonyms: centromere binding
Parent terms: is a sequence-specific double-stranded DNA binding
